abnormal blood-retina barrier function
Mus musculus, Mouse Genome Informatics, Mammalian Phenotype annotations of single-gene genotypes

anomaly in the function of the part of the blood-ocular barrier that consists of cells that are joined tightly together to prevent certain substances from entering the tissue of the retina; the BRB consists of non-fenestrated capillaries of the retinal circulation and tight-junctions between retinal epithelial cells preventing passage of large molecules from choriocapillaris into the retina; the BRB barrier becomes more leaky in patients with diabetic retinopathy

Identifier: MP:0014179
Synonyms: abnormal blood-retinal barrier function; abnormal BRB function
Parent terms: is a abnormal nervous system physiology; is a abnormal eye physiology

Genes whose perturbation gives this phenotype (3):
- Cbs (cystathionine beta-synthase): Cbs<tm1Unc>/Cbs<+> PMID:25016930
- Lrp5 (low density lipoprotein receptor-related protein 5): Lrp5<tvrm111B>/Lrp5<tvrm111B> PMID:28356706
- Pdgfrb (platelet derived growth factor receptor, beta polypeptide): Pdgfrb<redeye>/Pdgfrb<redeye> PMID:23633653
